Organism: Homo sapiens
Source: Harmonizome dataset GO Biological Process Annotations 2023
Set type: biological process
Association: gene-biological process associations from curated gene annotations
Measurement: association by literature curation

Genes (9):
- ERLIN1 (ER lipid raft associated 1)
- SEC14L2 (SEC14 like lipid binding 2)
- MBTPS1 (membrane bound transcription factor peptidase, site 1)
- AQP8 (aquaporin 8)
- ABCA2 (ATP binding cassette subfamily A member 2)
- LPCAT3 (lysophosphatidylcholine acyltransferase 3)
- ERLIN2 (ER lipid raft associated 2)
- MBTPS2 (membrane bound transcription factor peptidase, site 2)
- SH2D2A (SH2 domain containing 2A)

Set: regulation of sterol biosynthetic process
Link: http://amigo.geneontology.org/amigo/term/GO_0106118
